Gene set: negative regulation of cell adhesion (GO:0007162)
Species: Danio rerio
Database: FishEnrichr library GO Biological Process GeneRIF
Set type: genes linked to the term through PubMed papers that mention both

Genes (15):
192346, cdh1, ctnnb1, dnd1, eomesa, gsk3ba, hoxc9a, hs2st1a, mir126a, mir430c-1, ptk2ab, rab5aa, scn1ba, stab2, wnt8a
